GO term: 2-alkenal reductase [NAD(P)H] activity
Species: Macaca mulatta
Database: Gene Ontology annotations
Description: Catalysis of the reaction: n-alkanal + NAD(P)+ = alk-2-enal + NAD(P)H + H+.
Identifier: GO:0032440
Synonyms: 2-alkenal reductase [NAD(P)+] activity
Parent terms: is a oxidoreductase activity, acting on the CH-CH group of donors, NAD or NADP as acceptor
Child terms with annotated genes: 2-alkenal reductase (NADPH) activity (2)
Aspect: molecular function
Evidence codes: IEA electronic annotation

Genes annotated directly (1):
- LOC711690 (prostaglandin reductase 1): enables, IEA

Further genes annotated to more specific terms (1):
- F7BC73
